Organism: Candida albicans SC5314
Source: Gene Ontology annotations
Aspect: biological process
Evidence codes: IBA biological aspect of ancestor

Genes annotated directly (1):
- RAD14 (Rad14p): involved in, IBA

GO term: nucleotide-excision repair, DNA damage recognition
The identification of lesions in DNA, such as pyrimidine-dimers, intrastrand cross-links, and bulky adducts. The wide range of substrate specificity suggests the repair complex recognizes distortions in the DNA helix.
Identifier: GO:0000715
Parent terms: is a chromosome organization; part of nucleotide-excision repair
